steroid catabolic process
Canis lupus familiaris, Gene Ontology annotations

The chemical reactions and pathways resulting in the breakdown of steroids, compounds with a 1,2,cyclopentanoperhydrophenanthrene nucleus.

Identifier: GO:0006706
Synonyms: steroid breakdown; steroid catabolism; steroid degradation
Parent terms: is a steroid metabolic process; is a lipid catabolic process
Child terms with annotated genes: androgen catabolic process (1); estrogen catabolic process (1); glucocorticoid catabolic process (1); sterol catabolic process (2); vitamin D catabolic process (2); brexanolone catabolic process (1)
Aspect: biological process
Evidence codes: IBA biological aspect of ancestor; IEA electronic annotation

Genes annotated directly (3):
- CYP1A2 (cytochrome P450 family 1 subfamily A member 2): involved in, IEA; IBA
- CYP1A1 (cytochrome P450 family 1 subfamily A member 1): involved in, IBA
- HSD11B1 (hydroxysteroid 11-beta dehydrogenase 1): involved in, IBA; IEA

Further genes annotated to more specific terms (7):
- CYP19A1 (cytochrome P450 family 19 subfamily A member 1)
- SULT1E1 (sulfotransferase family 1E member 1)
- HSD17B6 (hydroxysteroid 17-beta dehydrogenase 6)
- CYP27B1 (cytochrome P450 family 27 subfamily B member 1)
- CYP46A1 (cytochrome P450 family 46 subfamily A member 1)
- FGF23 (fibroblast growth factor 23)
- CYP7A1 (cytochrome P450 family 7 subfamily A member 1)
